Organism: Schizosaccharomyces pombe
Source: PomBase single-locus phenotype annotations

Genes whose perturbation gives this phenotype (1):
- hcn1 (anaphase-promoting complex TPR lobe accessory factor subunit Hcn1/Apc12): hcn1delta (deletion, Other) PMID:16950791

Phenotype: decreased anaphase-promoting complex assembly
A cellular process phenotype observed in the vegetative growth phase of the life cycle in which the occurrence of anaphase-promoting complex assembly is decreased.
Identifier: FYPO:0005075
Synonyms: decreased anaphase-promoting complex assembly during vegetative growth; decreased APC assembly; reduced anaphase-promoting complex formation
Parent terms: is a abnormal protein-containing complex assembly
